# hematopoietic stem cell proliferation (GO:0071425)

Organism: Rattus norvegicus
Source: miEAA, GO Annotations indirect mature

microRNAs (1):
- rno-miR-182
